Organism: Homo sapiens
Source: miEAA, HMDD precursor

microRNAs (196):
hsa-mir-148a, hsa-mir-302d, hsa-mir-24-1, hsa-mir-544a, hsa-mir-93, hsa-let-7b, hsa-mir-637, hsa-mir-210, hsa-mir-24-2, hsa-mir-638, hsa-mir-375, hsa-mir-372, hsa-mir-181b-2, hsa-mir-4489, hsa-mir-504, hsa-mir-7-2, hsa-mir-302a, hsa-let-7g, hsa-let-7f-5p, hsa-mir-656, hsa-mir-373, hsa-mir-135b, hsa-mir-527, hsa-mir-124-1, hsa-mir-584,
hsa-mir-302b, hsa-mir-152, hsa-mir-15a, hsa-mir-34a, hsa-mir-592, hsa-mir-7-3, hsa-mir-9-2, hsa-mir-25, hsa-mir-137, hsa-mir-1825, hsa-mir-182, hsa-mir-29a, hsa-mir-134, hsa-mir-221, hsa-mir-183, hsa-mir-136, hsa-mir-128-1, hsa-mir-126, hsa-mir-125b-1, hsa-mir-499a, hsa-mir-370, hsa-mir-138-1, hsa-mir-27a, hsa-mir-326, hsa-mir-27b,
hsa-mir-127, hsa-mir-30b, hsa-mir-23b, hsa-mir-622, hsa-mir-141, hsa-mir-30e, hsa-mir-506, hsa-mir-17, hsa-mir-542, hsa-mir-150, hsa-mir-204, hsa-mir-661, hsa-mir-650, hsa-mir-218-1, hsa-mir-196b, hsa-mir-19a, hsa-mir-135a-1, hsa-mir-211, hsa-mir-610, hsa-mir-196a-2, hsa-mir-107, hsa-mir-32, hsa-mir-124-2, hsa-mir-20a, hsa-mir-224,
hsa-mir-130b, hsa-mir-483, hsa-mir-200c, hsa-mir-296, hsa-mir-146b, hsa-mir-125b-2, hsa-mir-454, hsa-mir-31, hsa-mir-193a, hsa-mir-18b, hsa-mir-520c, hsa-mir-425, hsa-mir-185, hsa-mir-196a-1, hsa-mir-149, hsa-mir-495, hsa-mir-188, hsa-mir-92b, hsa-mir-10a, hsa-mir-222, hsa-mir-424, hsa-mir-30a, hsa-mir-378a, hsa-mir-367, hsa-mir-576,
hsa-mir-361, hsa-mir-1224, hsa-mir-140, hsa-mir-16-1, hsa-mir-410, hsa-mir-383, hsa-mir-99b, hsa-mir-133b, hsa-mir-218-2, hsa-mir-193b, hsa-mir-544b, hsa-mir-95, hsa-mir-139, hsa-mir-186, hsa-mir-324, hsa-mir-200a, hsa-mir-203a, hsa-mir-451a, hsa-mir-142, hsa-mir-98, hsa-mir-340, hsa-mir-205, hsa-mir-129-2, hsa-mir-96, hsa-mir-628,
hsa-mir-18a, hsa-mir-302c, hsa-mir-122, hsa-mir-524, hsa-mir-508, hsa-mir-192, hsa-mir-195, hsa-mir-320a, hsa-mir-9-1, hsa-mir-21, hsa-mir-494, hsa-mir-200b, hsa-mir-767, hsa-mir-16-2, hsa-mir-1231, hsa-mir-626, hsa-mir-342, hsa-mir-130a, hsa-mir-155, hsa-mir-15b, hsa-mir-26b, hsa-mir-671, hsa-mir-20b, hsa-mir-1227, hsa-mir-145,
hsa-mir-132, hsa-mir-363, hsa-mir-106b, hsa-mir-501, hsa-mir-23a, hsa-mir-223, hsa-mir-449a, hsa-mir-128-2, hsa-mir-429, hsa-mir-384, hsa-mir-599, hsa-mir-184, hsa-mir-124-3, hsa-mir-328, hsa-mir-10b, hsa-mir-181b-1, hsa-mir-497, hsa-mir-138-2, hsa-mir-181a-2, hsa-mir-371a, hsa-mir-338, hsa-mir-323a, hsa-mir-455, hsa-mir-143, hsa-mir-125a,
hsa-mir-106a, hsa-mir-873, hsa-mir-381, hsa-mir-154, hsa-mir-423, hsa-mir-7-1, hsa-mir-603, hsa-mir-491, hsa-mir-33a, hsa-mir-216b, hsa-mir-335, hsa-mir-422a, hsa-mir-135a-2, hsa-mir-29c, hsa-mir-300, hsa-mir-675, hsa-mir-215, hsa-mir-590, hsa-mir-181d, hsa-mir-1202, hsa-mir-214

microRNA set: Glioma
